Organism: Homo sapiens
Source: Probes & Drugs

Targets (6):
- BLM (BLM RecQ like helicase): biochemical pActivity 4.68
- ESR1 (estrogen receptor 1): agonist
- ESR2 (estrogen receptor 2): other
- MAP1A (microtubule associated protein 1A): antagonist
- MAP2 (microtubule associated protein 2): antagonist
- RECQL (RecQ like helicase): biochemical pActivity 5.09

Compound: estramustine
